Organism: Homo sapiens
Source: Enrichr library Elsevier Pathway Collection
Set type: genes taking part in a curated pathway
Resource: http://www.transgene.ru/disease-pathways/

Genes (65):
- ACTA1 (actin alpha 1, skeletal muscle)
- AGT (angiotensinogen)
- AGTR1 (angiotensin II receptor type 1)
- AKT1 (AKT serine/threonine kinase 1)
- CACNA1C (calcium voltage-gated channel subunit alpha1 C)
- EDN1 (endothelin 1)
- EDNRA (endothelin receptor type A)
- EDNRB (endothelin receptor type B)
- EIF4E (eukaryotic translation initiation factor 4E)
- EIF4EBP1 (eukaryotic translation initiation factor 4E binding protein 1)
- EIF4EBP2 (eukaryotic translation initiation factor 4E binding protein 2)
- FOS (Fos proto-oncogene, AP-1 transcription factor subunit)
- GATA4 (GATA binding protein 4)
- GNA11 (G protein subunit alpha 11)
- GNAQ (G protein subunit alpha q)
- GSK3B (glycogen synthase kinase 3 beta)
- IGF1 (insulin like growth factor 1)
- IGF1R (insulin like growth factor 1 receptor)
- IL6 (interleukin 6)
- IL6R (interleukin 6 receptor)
- IL6ST (interleukin 6 cytokine family signal transducer)
- IRS1 (insulin receptor substrate 1)
- JAK1 (Janus kinase 1)
- JAK2 (Janus kinase 2)
- JUN (Jun proto-oncogene, AP-1 transcription factor subunit)
- MAP2K1 (mitogen-activated protein kinase kinase 1)
- MAP2K2 (mitogen-activated protein kinase kinase 2)
- MAP2K3 (mitogen-activated protein kinase kinase 3)
- MAP2K6 (mitogen-activated protein kinase kinase 6)
- MAP3K14 (mitogen-activated protein kinase kinase kinase 14)
- MAP3K5 (mitogen-activated protein kinase kinase kinase 5)
- MAPK1 (mitogen-activated protein kinase 1)
- MAPK14 (mitogen-activated protein kinase 14)
- MAPK3 (mitogen-activated protein kinase 3)
- MEF2A (myocyte enhancer factor 2A)
- MMP2 (matrix metallopeptidase 2)
- MMP9 (matrix metallopeptidase 9)
- MTOR (mechanistic target of rapamycin kinase)
- MYH7 (myosin heavy chain 7)
- MYL2 (myosin light chain 2)
- NFATC1 (nuclear factor of activated T cells 1)
- NFKBIA (NFKB inhibitor alpha)
- NPPA (natriuretic peptide A)
- NPPB (natriuretic peptide B)
- PTK2B (protein tyrosine kinase 2 beta)
- RAF1 (Raf-1 proto-oncogene, serine/threonine kinase)
- RASGRF1 (Ras protein specific guanine nucleotide releasing factor 1)
- RASGRP1 (RAS guanyl releasing protein 1)
- RPS6KB2 (ribosomal protein S6 kinase B2)
- RYR2 (ryanodine receptor 2)
- SMAD2 (SMAD family member 2)
- SMAD3 (SMAD family member 3)
- STAT1 (signal transducer and activator of transcription 1)
- STAT3 (signal transducer and activator of transcription 3)
- TGFB1 (transforming growth factor beta 1)
- TGFBR1 (transforming growth factor beta receptor 1)
- TGFBR2 (transforming growth factor beta receptor 2)
- TIMP1 (TIMP metallopeptidase inhibitor 1)
- TIMP2 (TIMP metallopeptidase inhibitor 2)
- TNF (tumor necrosis factor)
- TNFRSF1A (TNF receptor superfamily member 1A)
- TNNI3 (troponin I3, cardiac type)
- TNNT2 (troponin T2, cardiac type)
- TRADD (TNFRSF1A associated via death domain)
- TRAF2 (TNF receptor associated factor 2)

Gene set: Cardiomyocyte Hypertrophy
